Transcription factor: NEUROD4 (neuronal differentiation 4)
Species: Homo sapiens
Database: ChEA3 tissue library, circulatory
Content: genes co-expressed with the factor in samples of this tissue

Co-expressed genes (300):
KRT37, RPL34P17, HTR6, KRTAP4-12, COL2A1, ISLR2, KRT31, TMF1P1, FRG2GP, RP11-281B1.2, RP11-448N11.1, RPS15AP7, TUBB4BP6, CTD-2535P7.1, RBM22P1, TUBB8P10, SMARCE1P7, RP11-232A1.2, SYN1, RP11-526I8.2, CTD-2233C11.3, MXRA5Y, PCSK9, ZNF736P1Y, WNT2,
COX6CP11, RP11-45J1.1, AC234582.2, PRG4, RPSAP22, MESTP2, RPS15AP32, DACT2, DEFB136, LDHAP1, SERPINB4, DAB1, AK4P2, RP11-158N24.1, NPAS1, RPL31P33, KRT18P24, TMEM132E, SOX8, KCNK9, GAPDHP20, PPP1R14C, CTD-2057J6.1, TUBB2BP1, TSEN2P1,
TUBB8P6, KRT33B, MTCYBP29, KCTD8, EXOC7P1, UTF1, KRT18P49, RP11-372K20.1, WFDC6, TPI1P4, GAPDHP64, FRMPD3, LDHAP4, LRFN5, EPPIN-WFDC6, RP11-546B8.1, ZNF469, GAPDHP23, AC004231.7, MTCO1P23, SYNDIG1, KRT34, IL11, ASS1P9, VN1R12P,
CH17-12M21.1, ACTG1P19, GAPDHP66, KRT27, ISLR, TMT1B, PPARD, UGT1A12P, CIMIP4, POM121L1P, DOK1, EEF1A1P2, RP4-581F12.1, KCNIP3, CTD-2046J7.1, KRT18P50, RPS11P1, DEFB115, AC004899.3, SERPINB3, CTD-2285G11.1, ATP10A, OR4D9, MUC13, ASCL2,
RP11-614F17.1, KRT18P26, PSAPL1, RP1-263J7.2, ILF2P2, KRT72, NGEF, PITX3, SLC6A17, SH2D4A, TUBB8P5, KRT18P18, RP11-598D12.5, PITPNM3, OR2AJ1, CYMP, TMEM215, SUPT20HL1, RP11-309P22.1, NPY4R, SUSD2, RP11-7G12.1, VN1R4, KLHL29, SYT7,
DSCR4, RPL7AP61, MTCO1P14, FAM90A27P, CASS4, GAPDHP75, RP11-78E6.1, IGHV1OR21-1, TET3, RP11-147I11.1, KB-1683C8.1, SPZ1, KRTAP10-4, ASNSP6, SPATA31C2, MTCYBP7, SORCS2, SLC25A1P4, RP11-169K19.1, PRPS1, ARHGEF4, RPSAP66, RDH10, KRT23, C1QL2,
SLC6A18, KRT18P33, KRT18P22, MRM3P1, OR2Y1, LOXL4, ACTP1, B4GALT4, GDF10, SLC49A3, GPR68, RETNLB, RNF128, ISX, PTCD2P2, AL590763.16, STMN2, RP13-977E11.1, RP11-181C21.4, HSPD1P21, OR4H12P, HMGN2P16, AC006509.4, FIBCD1, HMGA1P7,
EIF4E1B, AC018880.2, RP11-123J14.1, CST9, CATSPER4, OR5AR1, KRTAP24-1, HOXD12, GEMIN2P1, AHCYP3, PGAM1P10, RP11-402P6.12, OR5AP1P, DHRS9, FAM30B, RP11-304C16.2, AC005609.2, RP11-467M13.2, RP11-680G24.1, PPIAP27, REG1B, KIR3DL3, CTD-2315A10.2, ADRA2C, RP11-642E20.2,
TRABD2B, TAAR5, KRT38, PTHLH, KRT18P66, PKMP2, CRABP2, DEFB118, NXPH2, TENM2, NGF, PRR9, SALL1, KRT18P23, CACNA2D3, UGT2B24P, SLIT3, AC104308.2, JARID2, LCE1B, GAPDHP58, MTND4P10, PRAMEF5, AC011513.3, OR56A1,
KRT76, FGF2, KIR2DP1, HNRNPCL3, SEMA7A, MRAS, RGS20, PADI6, OR2T3, OR2T5, EEF1A1P27, OTUD3, RPSAP52, C22orf31, RP11-329A14.2, AL022345.11, RP11-35N6.6, SPMIP7, VN1R64P, RP4-673D20.6, HTR5A, FGFRL1, MTCO1P51, GAPDHP60, PLA2G2F,
MTND1P26, IL17RA, IRX3, OR2T29, KIR2DL1, AC234582.1, LMCD1, SPATA31D3, AC139143.2, RP11-1H8.6, IMP3P1, RP1-288M22.1, USP17L22, CXorf66, TRAV7, ATOH1, AC008069.2, SOX9, CST2P1, RP11-395E19.4, TIMP1, MTCO3P41, KCNK16, NF1P5, DSTNP4,
SH3RF1, RP11-983C2.1, RPS10P2, IGKV1OR22-5, KRTAP20-4, OR2T34, TPRX1P1, OR51G1, CYCTP, DNM1P49, HMHB1, IFNA10, KRTAP9-8, OR7D4, REG3G, RP1-281E18.1, RP11-168J5.2, RP11-408E5.4, RP11-51L5.7, RP11-805L22.1, SOCS2P1, TRIM77BP, ZCCHC13, KRTAP6-3, RP11-1166P10.8
